Organism: Mus musculus
Source: miEAA, GO Annotations indirect mature

microRNAs (23):
mmu-miR-105, mmu-miR-1195, mmu-miR-129-5p, mmu-miR-1894-5p, mmu-miR-1896, mmu-miR-1938, mmu-miR-207, mmu-miR-291a-3p, mmu-miR-294-3p, mmu-miR-295-3p, mmu-miR-29a-3p, mmu-miR-302a-3p, mmu-miR-302b-3p, mmu-miR-302d-3p, mmu-miR-3089-5p, mmu-miR-3110-5p, mmu-miR-343, mmu-miR-467b-5p, mmu-miR-5125, mmu-miR-5135, mmu-miR-546, mmu-miR-712-5p, mmu-miR-804

microRNA set: cellular response to nutrient (GO:0031670)
